# geleophysic dysplasia

Organism: Homo sapiens
Source: DISEASES (Jensen lab), knowledge channel; confidence from 1 to 5

A bone development disease characterized by short-limb dwarfism, brachydactyly, cardiac valvular disease, characteristic facial appearance, skin thickening, and laryngotracheal stenosis.

Genes annotated directly (2):
- ADAMTSL2 (ADAMTS like 2): confidence 5, MedlinePlus
- FBN1 (fibrillin 1): confidence 5, MedlinePlus

Identifier: DOID:0111724
Synonyms: geleophysic dysplasias; GPHYSD
Parent terms: is a acromicric dysplasia; is a Facies; is a Cardiomegaly; is a Growth Disorders; is a Craniofacial Abnormalities
